# membrane protein intracellular domain proteolysis

Organism: Rattus norvegicus
Source: Gene Ontology annotations
Aspect: biological process
Evidence codes: IEA electronic annotation; ISO sequence orthology; ISS sequence or structural similarity

The proteolytic cleavage of a transmembrane protein leading to the release of an intracellular domain.

Genes annotated directly (8):
- Adam9 (ADAM metallopeptidase domain 9): acts upstream of or within, ISO
- Mbtps2 (membrane-bound transcription factor peptidase, site 2): involved in, IEA; ISO
- Mmp7 (matrix metallopeptidase 7): acts upstream of or within, ISO
- Ncstn (nicastrin): involved in, IEA; ISO
- Psenen (presenilin enhancer gamma secretase subunit): involved in, IEA; ISO
- Rhbdd1 (rhomboid domain containing 1): involved in, ISS; ISO
- Sppl2b (signal peptide peptidase-like 2B): involved in, ISS; ISO
- Tgfb1 (transforming growth factor, beta 1): involved in, ISS; IEA; ISO

Genes annotated directly: involved in, ISO (5):
Sppl2a, Aph1a, Sppl2c, Psen1, Mbtps1

Shown not to apply (2):
- Hm13 (histocompatibility minor 13): involved in, ISO
- Sppl2c : involved in, ISO

Further genes annotated to more specific terms (1):
- Psen2 (presenilin 2)

Identifier: GO:0031293
Parent terms: is a membrane protein proteolysis
Child terms with annotated genes: Notch receptor processing, ligand-dependent (1)
